Epilepsy benign occipital
Homo sapiens, Enrichr library Rare Diseases AutoRIF Gene Lists

Set type: genes associated with a disease
Resource: https://amp.pharm.mssm.edu/geneshot/

Genes (27):
- MAL (mal, T cell differentiation protein (MAL blood group))
- FOS (Fos proto-oncogene, AP-1 transcription factor subunit)
- BAD (BCL2 associated agonist of cell death)
- BABAM2 (BRISC and BRCA1 A complex member 2)
- NODAL (nodal growth differentiation factor)
- ECD (ecdysoneless cell cycle regulator)
- C3 (complement C3)
- ELP4 (elongator acetyltransferase complex subunit 4)
- HLA-B (major histocompatibility complex, class I, B)
- C6 (complement C6)
- DPT (dermatopontin)
- SCN2A (sodium voltage-gated channel alpha subunit 2)
- NAV1 (neuron navigator 1)
- MTR (5-methyltetrahydrofolate-homocysteine methyltransferase)
- CAST (calpastatin)
- BOC (BOC cell adhesion associated, oncogene regulated)
- C5 (complement C5)
- SCN1A (sodium voltage-gated channel alpha subunit 1)
- POLE (DNA polymerase epsilon, catalytic subunit)
- PRRT2 (proline rich transmembrane protein 2)
- HLA-A (major histocompatibility complex, class I, A)
- GAN (gigaxonin)
- BDNF (brain derived neurotrophic factor)
- MARCO (macrophage receptor with collagenous structure)
- VIP (vasoactive intestinal peptide)
- DHH (desert hedgehog signaling molecule)
- TPO (thyroid peroxidase)
